ZNF211 (zinc finger protein 211)
Homo sapiens, DoRothEA, low-confidence levels D and E

Confidence scale: A (highest, curated) to E (lowest, predicted from motifs or co-expression)

Confidence E, positive mode of regulation (174):
ZNF250, AP4B1, MAP3K12, ZNF763, ZNF329, ZNF540, ZFP2, ZNF692, ZNF558, ZNF224, DMTF1, NXF1, ZNF546, ZNF418, UBAP1L, ZNF134, ZNF527, C2orf68, KCTD6, ZNF814, S100PBP, ZNF585A, PCMTD2, LIPT1, THAP9,
STK36, ZNF607, SETD4, ZNF471, ZNF551, WDR59, NPIPA1, PPP1R3E, POGZ, SLC35E2B, ZNF544, HSD17B1, LUC7L, ZNF439, KRABD4, IP6K2, ZFTRAF1, SFI1, ZSCAN26, ZNF875, SH2B1, HDAC10, ZNF419, TTC21A, RPP21,
CLK2, CXXC1, PROCA1, WDR83, NISCH, CARD8, ANXA2R, PAN2, HARS2, TMEM94, ZNF606, HINFP, AGAP4, AMT, ZNF547, CCS, SLC27A1, ZNF235, ING4, WDR6, ZNF415, PPT2-EGFL8, JMJD7-PLA2G4B, NBPF11, TMUB2,
EPOR, ZFP82, ZNF417, TMEM91, BRD8, TRA2A, RBM4B, CRAMP1, USP21, FAM111A, ZSCAN9, SNRNP70, ZSCAN30, ZNF549, ZNF517, WBP1, ELMOD3, ZNF320, RGL2, PPOX, ZNF671, ZNF444, ZNF225, ZNF182, RABL2B,
CLK4, DFFB, TNFRSF25, TUBGCP6, ANKZF1, ZFP14, ZNF133, ATG16L2, MLLT6, ZNF83, COPS7B, MTERF2, ZNF84, STX16, ZNF285, MSS51, ZNF302, MSANTD2, ZNF76, ZNF284, ZNF577, ZNF776, TIGD1, ZNF528, ZNF550,
DPH7, GDPD3, GSDMB, ZCCHC8, PCSK4, CRYGS, ZFP90, ZNF615, RBM5, ZNF140, ZNF234, TIA1, TRMT10B, PARP6, SUPT7L, ZNF226, NEIL1, ZNF274, SUPT20H, CAPRIN2, ATXN7L2, ZGLP1, PLA2G6, ZNF443, CLK3,
CBFA2T2, KAT2A, GPS2, LAT, ZNF404, ZSCAN18, TTC31, SEC31B, ZNF585B, KMT5C, CPSF7, NPIPA3, LRRC37B, TEPSIN, GOLGA6L9, TJAP1, YJEFN3, CHKB, ZNF862, ZNF30, MAP4K2, CDAN1, IRF3, DUSP28
